Set: twohybrid
Species: Homo sapiens
Database: Harmonizome dataset GeneRIF Biological Term Annotations
Set type: biological term
Association: gene-biological term associations from literature-supported statements describing functions of genes
Measurement: association by literature curation

Genes (72):
SEPTIN4, SHBG, RCHY1, PLK1, MPL, ARAF, MX1, GAPDH, CNOT8, RGS5, MMADHC, AIG1, SNW1, SEPTIN8, AMOTL1, SH3D19, NOP53, PRPF40A, CST3, FAM161A, TP53, MCM2, DNASE1L1, ACOT13, PCTP,
SUMO2, PDLIM1, SORBS1, GRB7, EPB41L2, CYP3A4, CNOT6, PAX3, PIAS1, SDF4, SUMO1, ZNF239, SNAI2, CALY, TPT1, ADAM19, MMACHC, RILP, NGFR, MST1, LMNA, CNOT1, DRC4, HTT, RALGDS,
RIPK2, HNRNPD, SEPTIN5, HNRNPL, AKT2, ARAP3, TOMM34, INPPL1, ZHX1, MON1B, SLBP, MVP, MSH6, MSH2, CREM, PTPN2, FCGR1A, NUDC, DAXX, CNOT4, NELFCD, TRAF3
